Organism: Homo sapiens
Source: Harmonizome dataset CTD Gene-Chemical Interactions
Set type: chemical
Association: gene-chemical associations by manual literature curation
Measurement: association by literature curation

Genes (31):
CYP11B2, NCF1, NFKBIB, AKT1, REN, CA1, CASP3, TFPI, IL6, APOB, F3, TGFB1, ERAP1, CCL2, ACE2, IFNG, AGTR1, VCAM1, RET, NPPA, CYP2C9, SMAD3, EDN1, NFKB1, RELA,
SMAD2, ACTA2, CYP2C8, ABCB11, AGT, TNF

Gene list: irbesartan
Link: http://ctdbase.org/detail.go?type=chem&acc=C081309
